# RP5-842K16.1

Organism: Homo sapiens
Source: miEAA, NPInter mature

microRNAs (7):
hsa-miR-4319, hsa-miR-149-3p, hsa-miR-532-3p, hsa-miR-125b-5p, hsa-miR-133b, hsa-miR-9-5p, hsa-miR-125a-3p
